ESO51
Homo sapiens, Harmonizome dataset Sanger Dependency Map Cancer Cell Line Proteomics

cell line derived from -666 (Catalogue of Somatic Mutations In Cancer)

Link: https://cellmodelpassports.sanger.ac.uk/passports/SIDM00538
Set type: cell line
Association: gene-cell line associations by differential expression of genes across cell lines
Measurement: protein expression by mass spectrometry

Higher abundance (100):
- AAK1 (AP2 associated kinase 1)
- ABCA7 (ATP binding cassette subfamily A member 7)
- ABCB6 (ATP binding cassette subfamily B member 6 (LAN blood group))
- ACAA1 (acetyl-CoA acyltransferase 1)
- ACBD5 (acyl-CoA binding domain containing 5)
- ACTN2 (actinin alpha 2)
- ADH1C (alcohol dehydrogenase 1C (class I), gamma polypeptide)
- AKAP13 (A-kinase anchoring protein 13)
- ALDOA (aldolase, fructose-bisphosphate A)
- ALPL (alkaline phosphatase, biomineralization associated)
- ARHGAP12 (Rho GTPase activating protein 12)
- ARHGAP18 (Rho GTPase activating protein 18)
- BCL10 (BCL10 immune signaling adaptor)
- CAPZA2 (capping actin protein of muscle Z-line subunit alpha 2)
- CCDC33 (coiled-coil domain containing 33)
- CCDC88A (coiled-coil and HOOK domain protein 88A)
- CCDC97 (coiled-coil domain containing 97)
- CDC42BPB (CDC42 binding protein kinase beta)
- CHMP2B (charged multivesicular body protein 2B)
- CIZ1 (CDKN1A interacting zinc finger protein 1)
- CNOT11 (CCR4-NOT transcription complex subunit 11)
- COL10A1 (collagen type X alpha 1 chain)
- CRABP2 (cellular retinoic acid binding protein 2)
- CSTB (cystatin B)
- CYB5B (cytochrome b5 type B)
- DMTN (dematin actin binding protein)
- DNAJC17 (DnaJ heat shock protein family (Hsp40) member C17)
- DNAJC2 (DnaJ heat shock protein family (Hsp40) member C2)
- DOHH (deoxyhypusine hydroxylase)
- EML4 (EMAP like 4)
- EPB41L2 (erythrocyte membrane protein band 4.1 like 2)
- EPS8 (EGFR pathway substrate 8, signaling adaptor)
- EPS8L3 (EPS8 signaling adaptor L3)
- ERCC4 (ERCC excision repair 4, endonuclease catalytic subunit)
- ERRFI1 (ERBB receptor feedback inhibitor 1)
- GSKIP (GSK3B interacting protein)
- HEBP2 (heme binding protein 2)
- HK2 (hexokinase 2)
- HOOK3 (hook microtubule tethering protein 3)
- HSPB6 (heat shock protein family B (small) member 6)
- ISG15 (ISG15 ubiquitin like modifier)
- KCMF1 (potassium channel modulatory factor 1)
- KIF5B (kinesin family member 5B)
- KRT16 (keratin 16)
- LARP4B (La ribonucleoprotein 4B)
- LGALS3 (galectin 3)
- MAPRE3 (microtubule associated protein RP/EB family member 3)
- MCTP1 (multiple C2 and transmembrane domain containing 1)
- MEMO1 (mediator of cell motility 1)
- MET (MET proto-oncogene, receptor tyrosine kinase)
- MGMT (O-6-methylguanine-DNA methyltransferase)
- MVP (major vault protein)
- NDRG1 (N-myc downstream regulated 1)
- NHERF1 (NHERF family PDZ scaffold protein 1)
- NOL3 (nucleolar protein 3)
- NTHL1 (nth like DNA glycosylase 1)
- OR4E2 (olfactory receptor family 4 subfamily E member 2)
- OXSR1 (oxidative stress responsive kinase 1)
- PAK2 (p21 (RAC1) activated kinase 2)
- PCMT1 (protein-L-isoaspartate (D-aspartate) O-methyltransferase)
- PCYT1A (phosphate cytidylyltransferase 1A, choline)
- PDCD5 (programmed cell death 5)
- PDLIM5 (PDZ and LIM domain 5)
- PEPD (peptidase D)
- PKLR (pyruvate kinase L/R)
- PKM (pyruvate kinase M1/2)
- PMM2 (phosphomannomutase 2)
- PNPO (pyridoxamine 5'-phosphate oxidase)
- PYGB (glycogen phosphorylase B)
- RNF114 (ring finger protein 114)
- RNF181 (ring finger protein 181)
- RPP25 (ribonuclease P/MRP subunit p25)
- RUFY3 (RUN and FYVE domain containing 3)
- S100A4 (S100 calcium binding protein A4)
- SEMA4B (semaphorin 4B)
- SH3BGRL3 (SH3 domain binding glutamate rich protein like 3)
- SH3GL1 (SH3 domain containing GRB2 like 1, endophilin A2)
- SIDT1 (SID1 transmembrane family member 1)
- SIGIRR (single Ig and TIR domain containing)
- SIRT6 (sirtuin 6)
- SLK (STE20 like kinase)
- SPAG9 (sperm associated antigen 9)
- SQSTM1 (sequestosome 1)
- SSB (small RNA binding exonuclease protection factor La)
- STK39 (serine/threonine kinase 39)
- TDRD5 (tudor domain containing 5)
- TES (testin LIM domain protein)
- TMSB10 (thymosin beta 10)
- TOMM34 (translocase of outer mitochondrial membrane 34)
- TRIM25 (tripartite motif containing 25)
- TRIT1 (tRNA isopentenyltransferase 1)
- TTC38 (tetratricopeptide repeat domain 38)
- TUBA1C (tubulin alpha 1c)
- TYMP (thymidine phosphorylase)
- UBE2V1 (ubiquitin conjugating enzyme E2 V1)
- UGDH (UDP-glucose 6-dehydrogenase)
- VASP (vasodilator stimulated phosphoprotein)
- VPS41 (VPS41 subunit of HOPS complex)
- YRDC (yrdC N6-threonylcarbamoyltransferase domain containing)
- ZC3H6 (zinc finger CCCH-type containing 6)

Lower abundance (98):
- GGT7 (gamma-glutamyltransferase 7)
- TRIM3 (tripartite motif containing 3)
- MMP15 (matrix metallopeptidase 15)
- FECH (ferrochelatase)
- CAPZA1 (capping actin protein of muscle Z-line subunit alpha 1)
- XAB2 (XPA binding protein 2)
- PWWP2A (PWWP domain containing 2A)
- P3H2 (prolyl 3-hydroxylase 2)
- DEF6 (DEF6 guanine nucleotide exchange factor)
- NBAS (NBAS subunit of NRZ tethering complex)
- BRD3 (bromodomain containing 3)
- PIP4K2B (phosphatidylinositol-5-phosphate 4-kinase type 2 beta)
- CEACAM6 (CEA cell adhesion molecule 6)
- WDR5 (WD repeat domain 5)
- ADAM15 (ADAM metallopeptidase domain 15)
- DDX51 (DEAD-box helicase 51)
- VMA12 (vacuolar ATPase assembly factor VMA12)
- AK9 (adenylate kinase 9)
- RABGAP1 (RAB GTPase activating protein 1)
- PEX3 (peroxisomal biogenesis factor 3)
- SSBP1 (single stranded DNA binding protein 1)
- POLA2 (DNA polymerase alpha 2, accessory subunit)
- B4GALT1 (beta-1,4-galactosyltransferase 1)
- IFT20 (intraflagellar transport 20)
- ESRP2 (epithelial splicing regulatory protein 2)
- GPR107 (G protein-coupled receptor 107)
- TIMM22 (translocase of inner mitochondrial membrane 22)
- SLC35B2 (solute carrier family 35 member B2)
- ERI3 (ERI1 exoribonuclease family member 3)
- OSBPL11 (oxysterol binding protein like 11)
- ZNF24 (zinc finger protein 24)
- CPPED1 (calcineurin like phosphoesterase domain containing 1)
- BCL7C (BAF chromatin remodeling complex subunit BCL7C)
- PPIL2 (peptidylprolyl isomerase like 2)
- PDE6D (phosphodiesterase 6D)
- RBM10 (RNA binding motif protein 10)
- LOC105371061
- POLR2G (RNA polymerase II subunit G)
- DYNC2H1 (dynein cytoplasmic 2 heavy chain 1)
- BUD13 (BUD13 spliceosome associated protein)
- POLR2A (RNA polymerase II subunit A)
- SEC63 (SEC63 protein translocation regulator)
- MANBAL (mannosidase beta like)
- ABR (ABR activator of RhoGEF and GTPase)
- L3MBTL3 (L3MBTL histone methyl-lysine binding protein 3)
- SNX8 (sorting nexin 8)
- MTND2P3 (MT-ND2 pseudogene 3)
- BASP1 (brain abundant membrane attached signal protein 1)
- HOXD3 (homeobox D3)
- SCCPDH (saccharopine dehydrogenase (putative))
- MCAT (malonyl-CoA-acyl carrier protein transacylase)
- PTK7 (protein tyrosine kinase 7 (inactive))
- BRAT1 (BRCA1 associated ATM activator 1)
- SIGMAR1 (sigma receptor chaperone 1)
- USP48 (ubiquitin specific peptidase 48)
- MROH6 (maestro heat like repeat family member 6)
- NUP205 (nucleoporin 205)
- SLC25A11 (solute carrier family 25 member 11)
- CTR9 (CTR9 component of Paf1/RNA polymerase II complex)
- SEH1L (SEH1 like nucleoporin)
- CPSF4 (cleavage and polyadenylation specific factor 4)
- SORT1 (sortilin 1)
- LMAN2L (lectin, mannose binding 2 like)
- TOR4A (torsin family 4 member A)
- DHX57 (DExH-box helicase 57)
- SACM1L (SAC1 like phosphatidylinositide phosphatase)
- CHD1 (chromodomain helicase DNA binding protein 1)
- MRPL4 (mitochondrial ribosomal protein L4)
- NDUFB5 (NADH:ubiquinone oxidoreductase subunit B5)
- LOC105373349 (uncharacterized LOC105373349)
- GALC (galactosylceramidase)
- LARS2 (leucyl-tRNA synthetase 2, mitochondrial)
- CPSF7 (cleavage and polyadenylation specific factor 7)
- NUP153 (nucleoporin 153)
- SIX4 (SIX homeobox 4)
- DNAJC10 (DnaJ heat shock protein family (Hsp40) member C10)
- TRIM4 (tripartite motif containing 4)
- MRPS15 (mitochondrial ribosomal protein S15)
- CHCHD3 (coiled-coil-helix-coiled-coil-helix domain containing 3)
- POLG (DNA polymerase gamma, catalytic subunit)
- RAB9A (RAB9A, member RAS oncogene family)
- PRDX4 (peroxiredoxin 4)
- ARL8B (ARF like GTPase 8B)
- NMNAT1 (nicotinamide nucleotide adenylyltransferase 1)
- LNPEP (leucyl and cystinyl aminopeptidase)
- SCAMP4 (secretory carrier membrane protein 4)
- TRIM22 (tripartite motif containing 22)
- NDUFAF3 (NADH:ubiquinone oxidoreductase complex assembly factor 3)
- WDR91 (WD repeat domain 91)
- PTDSS2 (phosphatidylserine synthase 2)
- SP1 (Sp1 transcription factor)
- PLK1 (polo like kinase 1)
- HNF4A (hepatocyte nuclear factor 4 alpha)
- VPS18 (VPS18 core subunit of CORVET and HOPS complexes)
- NDUFV3 (NADH:ubiquinone oxidoreductase subunit V3)
- RRP36 (ribosomal RNA processing 36)
- GHRH (growth hormone releasing hormone)
- TM7SF3 (transmembrane 7 superfamily member 3)
